Organism: Canis lupus familiaris
Source: Gene Ontology annotations
Aspect: biological process
Evidence codes: IBA biological aspect of ancestor; IEA electronic annotation

Genes annotated directly (4):
- PPARD (peroxisome proliferator activated receptor delta): involved in, IBA
- CFLAR (CASP8 and FADD like apoptosis regulator): involved in, IEA
- MYOG (myogenin): involved in, IEA
- ANGPT1 (angiopoietin 1): involved in, IEA

Further genes annotated to more specific terms (4):
- EPHB1 (EPH receptor B1)
- MSTN (myostatin)
- AKIRIN1 (akirin 1)
- A0A8I3Q4R3

GO term: regulation of skeletal muscle satellite cell proliferation
Any process that modulates the frequency, rate or extent of skeletal muscle satellite cell proliferation.
Identifier: GO:0014842
Parent terms: is a regulation of skeletal muscle cell proliferation
Regulates: regulates skeletal muscle satellite cell proliferation
Child terms with annotated genes: negative regulation of skeletal muscle satellite cell proliferation (4)
